Organism: Drosophila melanogaster
Source: Alliance of Genome Resources disease annotations
Evidence codes: IEA electronic annotation

Associated genes (1):
- crb (crumbs): implicated via orthology, IEA based on CRB1 (Hsa), Crb1 (Mmu) | implicated, CEA (crb<p13A9>) PMID:31834921

Disease: Leber congenital amaurosis 8
A Leber congenital amaurosis that is characterized by night blindness and thick unlaminated retinas and has material basis in mutation in the CRB1 gene on chromosome 1q31-q32.
Identifier: DOID:0110079
Synonyms: LCA8
Parent terms: is a autosomal recessive disease; is a Leber congenital amaurosis
